Gene list: REH
Species: Homo sapiens
Database: Harmonizome dataset COSMIC Cell Line Gene Mutation Profiles
Description: Human B cell precursor leukemia established from the peripheral blood of a 15-year-old North African girl with acute lymphoblastic leukaemia, ALL at first relapse, in 1973. (BRENDA Tissue and Enzyme Source Ontology, BTO_0001163)
Set type: cell line
Association: gene-cell line associations by mutation of gene in cell line
Measurement: gene mutation by data aggregation

Genes (1985):
AAAS, AASDH, AATF, ABCA10, ABCA13, ABCA2, ABCA4, ABCA7, ABCB1, ABCB4, ABCB5, ABCB6, ABCC1, ABCC3, ABCC6, ABCC8, ABCG4, ABHD12, ABHD16A, ABHD17A, ABHD2, ABL1, ABTB3, ACAN, ACBD5,
ACCS, ACOT11, ACOXL, ACP3, ACSF3, ACSL4, ACSM2B, ACTA2, ACTG1, ACTN1, ACTR5, ACVR1B, ADAD2, ADAM23, ADAM32, ADAMTS12, ADAMTS15, ADAMTS16, ADAMTSL1, ADAMTSL5, ADAT1, ADCY1, ADCY10, ADCY5, ADCY6,
ADD2, ADGRA2, ADGRB3, ADGRF1, ADGRF3, ADGRF5, ADGRG7, ADGRL2, ADGRV1, ADNP2, ADRA2A, ADRA2B, ADSS1, AFAP1, AFF4, AGAP3, AGBL4, AGL, AGMAT, AGMO, AHNAK, AHNAK2, AIFM3, AIP, AKAP6,
AKAP7, AKAP8L, AKNAD1, ALDH5A1, ALDOB, ALK, ALKBH8, ALMS1, ALPK3, AMELX, AMER2, AMER3, AMFR, AMIGO2, AMOTL2, AMPD2, ANAPC1, ANKH, ANKRD44, ANKRD46, ANKZF1, ANXA6, AOC2, AP1M2, AP3M2,
AP5M1, APBA1, APIP, APLP1, APOA1, APOB, AQP1, AQP2, ARAP3, ARHGAP33, ARHGAP39, ARHGAP40, ARHGDIB, ARHGEF1, ARHGEF10L, ARHGEF17, ARHGEF35, ARHGEF38, ARHGEF40, ARID1A, ARID4A, ARID4B, ARID5B, ARL1, ARL13A,
ARL6IP5, ARMC7, ARPP21, ARRB2, ARSG, ASAP1, ASB1, ASB2, ASCC3, ASCL1, ASGR1, ASH1L, ASIC2, ASNS, ASNSD1, ASPHD1, ASPN, ASTN2, ASXL3, ATG9B, ATN1, ATOH8, ATP10A, ATP13A1, ATP13A2,
ATP13A3, ATP1A3, ATP2A3, ATP2B4, ATP5PD, ATP6AP1L, ATP6V1H, ATP8A2, ATXN7, AURKB, AZU1, B3GALT5, B3GAT1, B3GNT3, B4GALNT1, B4GALT4, B9D1, BAG6, BARD1, BAZ1A, BAZ1B, BBS1, BBS9, BCAS1, BCL11B,
BCL2L11, BCL2L2, BEND3, BEST2, BFAR, BLTP1, BLTP2, BLTP3A, BMP8A, BMPER, BMS1, BOC, BPHL, BPIFB6, BRD7, BRINP2, BTBD2, BTK, BTN2A1, BTN3A1, C1QTNF2, C2CD3, C2CD5, C3, C4A,
C4B, C8A, CABLES1, CACNA1A, CACNA1B, CACNA1D, CACNA1G, CACNA1H, CACNA1S, CACNA2D1, CACNA2D4, CACNG4, CADPS, CADPS2, CAGE1, CALCR, CALML3, CAMSAP1, CAND2, CAPN5, CARMIL1, CASK, CASKIN1, CASTOR1, CATSPERT,
CBS, CC2D1B, CCDC102A, CCDC122, CCDC137, CCDC17, CCDC18, CCDC34, CCDC40, CCDC62, CCDC63, CCDC73, CCDC77, CCDC80, CCDC87, CCIN, CCKAR, CCN1, CCNB1IP1, CCNF, CCNQ, CCNT1, CCNYL2, CCT6B, CD163,
CD200R1L, CD248, CD276, CD34, CD37, CD44, CD5, CD55, CD81, CD84, CD96, CDC14A, CDC14B, CDC37, CDCA2, CDH1, CDH10, CDH11, CDH16, CDH23, CDH3, CDH7, CDH9, CDHR1, CDK12,
CDK5RAP2, CDKN2D, CDS1, CDX2, CELA2B, CELSR3, CEND1, CENPE, CENPT, CEP170B, CEP290, CEP63, CEP76, CERK, CERT1, CES4A, CETN1, CFAP184, CFAP45, CFAP46, CFAP97, CFB, CFH, CFHR5, CFI,
CFTR, CGNL1, CHAD, CHD2, CHD4, CHD5, CHD9, CHEK1, CHL1, CHMP3, CHRD, CHRFAM7A, CHRNB3, CHRNG, CHST2, CHST5, CHSY3, CIAO3, CIB2, CIC, CILP2, CIRBP, CIT, CIZ1, CLASP2,
CLDN10, CLEC16A, CLEC3A, CLIC5, CLIC6, CLN8, CLPTM1L, CLRN3, CMTM3, CMYA5, CNGB3, CNIH3, CNKSR1, CNN2, CNNM1, CNOT1, CNOT12, CNPY3, CNST, CNTD1, CNTF, CNTN2, CNTN6, CNTNAP2, CNTNAP3,
CNTRL, COG2, COG4, COL10A1, COL11A2, COL12A1, COL15A1, COL22A1, COL28A1, COL4A4, COL5A2, COL6A1, COL6A2, COL6A6, COL9A1, COPG1, COPS7A, COQ10A, CORIN, CORO1A, CORO2B, COX8C, CPAMD8, CPE, CPED1,
CPNE7, CPSF1, CRACD, CREB3L4, CREB5, CROCC, CRYGC, CRYGN, CRYZ, CRYZL1, CSF3, CSK, CSMD1, CSMD2, CSPG4, CST1, CTBP2, CTNND2, CUBN, CUL4A, CUX1, CWH43, CXCL6, CXXC5, CYB5A,
CYB5R2, CYBRD1, CYFIP2, CYLD, CYP1A1, CYP2D6, CYP2F1, CYP2R1, CYP4F12, CYP4F2, CYP4F22, CYP4F3, CYRIB, CYTH2, CYYR1, DAAM2, DAB1, DACT1, DAD1, DAPK3, DBH, DBX1, DCHS1, DCHS2, DCLRE1C,
DCST1, DDN, DDX12P, DDX27, DDX41, DDX54, DDX59, DDX60L, DENND2A, DGAT2L6, DGCR8, DGKD, DGKG, DGKH, DHRS7B, DHTKD1, DHX29, DHX38, DHX8, DIDO1, DIO1, DIP2C, DISP2, DISP3, DKK3,
DLAT, DLG5, DLGAP2, DLL4, DLST, DLX6, DMD, DMP1, DMRT1, DMRTB1, DMXL1, DNA2, DNAH10, DNAH11, DNAH12, DNAH17, DNAH2, DNAH3, DNAH7, DNAH8, DNAH9, DNAJC12, DNAJC13, DNAJC6, DNASE1L1,
DNMBP, DNMT3L, DOCK1, DOCK11, DOCK4, DOCK8, DOT1L, DPEP1, DPEP3, DPF1, DPF3, DPP8, DPPA2, DRC12, DRD2, DROSHA, DSCAM, DSCAML1, DSG4, DSP, DST, DTHD1, DUSP1, DUSP12, DUSP29,
DUSP4, DYM, DYRK1A, DZIP1, E2F3, EBF4, ECI1, EDN3, EEF2KMT, EFCAB5, EFL1, EGFL8, EGFR, EHBP1L1, EIF1AD, EIF2B4, EIF3F, EIF4B, ELAVL1, ELF1, ELFN2, ELMO2, ELMOD1, ELMOD3, ELOA2,
ELOVL6, ELP4, EMC6, EML3, EML6, EMP1, ENAH, ENGASE, ENO3, ENPP6, ENTPD4, ENTREP2, EPB41, EPC1, EPG5, EPHA6, EPO, ERBB4, ERCC6L, ERN2, ERVFRD-1, ETV5, EVC2, EVI5L, EVPL,
EVX1, EWSR1, EXD3, EXOC2, EXOC3, EXPH5, EXT1, EXTL3, EZH1, F2, FAHD2B, FAM135B, FAM153CP, FAM161A, FAM171B, FAM182B, FAM184A, FAM185A, FAM219B, FAM234A, FAM47C, FAM78A, FAM90A1, FANCA, FARSA,
FAT4, FBLN1, FBLN7, FBN2, FBXL7, FBXO3, FBXW10, FCN1, FCN2, FCRLB, FFAR1, FGFR2, FGFRL1, FGR, FHDC1, FHIP2B, FIBCD1, FIG4, FKBP15, FKBP8, FLG, FLG2, FLNA, FLNC, FLRT2,
FMN1, FMN2, FN1, FOSB, FOXA2, FOXC2, FOXD4L5, FOXF2, FOXJ1, FOXO3, FOXRED2, FRAS1, FREM2, FREM3, FRMPD3, FRYL, FTCD, FTHL17, FUS, FUT4, FUT9, FYCO1, FZD1, FZD10, G6PD,
GABBR1, GABRB3, GABRG1, GABRG3, GABRQ, GAD1, GAL3ST1, GALNT6, GALNTL5, GAN, GARNL3, GARRE1, GATA3, GATA6, GATAD2A, GC, GCC2, GCH1, GCM1, GCNT1, GDF7, GEN1, GFI1B, GFOD1, GFRA1,
GGA2, GGA3, GGN, GGT1, GGT2P, GGT7, GGTLC2, GJB2, GLE1, GLI2, GLIS3, GLT6D1, GLYAT, GLYATL3, GMDS, GMFG, GMPPA, GMPS, GNA15, GNAI2, GNAT3, GNB4, GNE, GNPDA1, GOLGA6C,
GOLGA7B, GOLGA8J, GP6, GPAT2, GPC1, GPC2, GPC5, GPHN, GPI, GPLD1, GPR108, GPR137C, GPR174, GPR176, GPR32, GPR50, GPR6, GPR87, GPRC5A, GPRC5C, GPRC5D, GPS1, GREM2, GRIK1, GRIN2B,
GRIN3A, GRIN3B, GRK6, GRWD1, GSDMC, GSE1, GSN, GTF3C6, GTPBP2, H2AC25, H2AZP2, HAGHL, HAO1, HAS1, HCN1, HCN4, HCRTR1, HDAC7, HECW2, HELB, HELZ, HELZ2, HEPHL1, HERC1, HERC2,
HERC3, HERC6, HGS, HHIPL2, HIBCH, HIF1A, HIPK1, HIRIP3, HKDC1, HLA-C, HLA-F, HMG20B, HNRNPUL1, HOGA1, HOOK2, HOXA10, HOXA11, HOXB2, HOXB3, HOXB7, HOXB8, HOXD1, HOXD12, HOXD4, HPS4,
HR, HRCT1, HRNR, HS3ST1, HSD17B4, HSPA14, HSPG2, HUNK, HYDIN, IARS2, ICAM4, IFFO1, IFI16, IFI27L2, IFNGR1, IFT140, IFT172, IFT38, IGF1R, IGF2R, IGFL1, IGHMBP2, IGSF22, IL17B, IL17REL,
IL25, IL27, IL27RA, IL36R, ILF3, INCENP, ING1, INPP4A, INSL3, INSL4, INTS1, INTS6L, IP6K3, IPO11, IPO7, IQCC, IQCH, IQCN, IQGAP2, IRAK2, IRF5, IRX2, IRX4, ISLR2, ISYNA1,
ITGA1, ITGA3, ITGA5, ITGA7, ITGA8, ITGAL, ITGAM, ITGAX, ITGB4, ITGB5, ITGB8, ITIH5, JAKMIP2, JARID2, JPH4, JUP, KANK4, KCNA4, KCNA6, KCNB2, KCNC1, KCNC3, KCNG3, KCNH6, KCNH7,
KCNK15, KCNMA1, KCNN1, KCNN2, KCNQ3, KCNV2, KCTD11, KDM2A, KDM4C, KDM6B, KGD4, KHDC1L, KIAA0232, KIAA1191, KIAA1217, KIAA1958, KIF13A, KIF1B, KIF1C, KIF20B, KIF21B, KIF24, KIF26A, KIF2C, KIF7,
KIRREL1, KIRREL2, KIRREL3, KISS1, KLC2, KLF1, KLHDC3, KLHL12, KLHL14, KLHL17, KLHL31, KLHL34, KLHL40, KLHL41, KLHL8, KMT2C, KMT2D, KMT5A, KNDC1, KNL1, KRT72, KRT82, KRTAP10-6, KRTAP10-7, KRTAP19-3,
KRTAP19-5, KRTAP5-9, KSR2, KTN1, LACTB2, LAMB1, LAMC1, LAPTM4B, LARP4, LARP4B, LATS2, LCAT, LCE1D, LCN8, LDB3, LDLR, LETMD1, LGALS3BP, LHFPL1, LIFR, LIG1, LIMS2, LIN9, LINGO3, LIPE,
LIX1L, LMAN1, LMLN, LMOD2, LMOD3, LONP1, LOXHD1, LPA, LPCAT1, LPXN, LRBA, LRCH4, LRIG3, LRP10, LRP11, LRP1B, LRP5, LRPPRC, LRRC4C, LRRC56, LRRC61, LRRCC1, LRRIQ4, LRRK1, LRRN4,
LSM11, LSM14A, LSS, LTB4R, LTBP1, LY75, LYPD6B, LYPLA1, LYST, MACC1, MACF1, MAD1L1, MAGEA1, MAGEB16, MAMDC2, MAMDC4, MAML2, MAMLD1, MAMSTR, MAN1C1, MAN2B1, MANBA, MAOA, MAP1A, MAP2K7,
MAP3K10, MAP3K11, MAP3K12, MAP3K13, MAP3K6, MAP4K2, MAP7, MAPK11, MAPK15, MAPK8IP3, MAPKAPK5, MAPKBP1, MARK4, MARS2, MAST1, MAST3, MAST4, MAT2A, MBD3, MBD5, MC5R, MCM3, MCRS1, MCUB, MDC1,
MDGA2, MDM2, MDN1, MED13, MED21, MEFV, MEN1, METTL1, METTL2B, MFAP3L, MGAT5B, MGRN1, MICALL1, MICALL2, MICU3, MIF4GD, MIGA2, MINPP1, MIOX, MKRN2, MLH1, MLLT1, MLST8, MMACHC, MMP11,
MMP16, MMP2, MMP20, MMP3, MMP7, MMRN1, MN1, MNX1, MOB3C, MORC3, MPDZ, MRM1, MRTFB, MSI2, MST1, MST1R, MTA1, MTCL1, MTF1, MTHFD1L, MTMR7, MTPAP, MTTP, MTUS2, MUC12,
MUC19, MUC2, MUC21, MUC3A, MUC3B, MUC5AC, MUC5B, MUC6, MUSK, MYBPC2, MYBPHL, MYCBP2, MYCN, MYH15, MYH6, MYLIP, MYLK, MYLK3, MYO10, MYO15A, MYO1A, MYO1C, MYO1E, MYO7A, MYO7B,
MYO9A, MYO9B, MYOM2, MYT1L, N4BP2L2, NAE1, NAGLU, NAIF1, NANOS1, NAPSB, NAT9, NAV2, NAV3, NBAS, NBEA, NCAM1, NCBP1, NCF1, NCKAP5L, NCOA4, NCR1, NCS1, NDUFA5, NDUFV1, NEB,
NEBL, NEK9, NELFA, NEMF, NET1, NEURL2, NFATC1, NFATC2, NFKB1, NFKBIB, NFKBID, NFYB, NID2, NIN, NIPBL, NKX1-1, NKX2-2, NKX3-1, NKX3-2, NLGN3, NLRC5, NLRP7, NMBR, NME4, NME7,
NOBOX, NOC3L, NOL4, NOS1, NOTCH1, NPAS2, NPAS4, NPEPL1, NPFFR1, NPHS1, NPLOC4, NPR1, NR0B1, NR1H2, NR2F2, NR3C1, NR3C2, NRARP, NRDC, NRL, NRROS, NRSN1, NRXN1, NSDHL, NT5DC3,
NTM, NUAK2, NUDT10, NUDT11, NUDT19, NUDT7, NUFIP2, NUP188, NUP214, NXPE3, NYAP2, OBSCN, OCSTAMP, ODAD3, OFCC1, OGDHL, OLFM1, OLR1, OMA1, ONECUT2, OR10J1, OR1L6, OR1N1, OR2C3, OR2M4,
OR2T27, OR3A1, OR4D11, OR4K14, OR4M2, OR4S2, OR4X2, OR51B6, OR51I2, OR52E4, OR52W1, OR5A1, OR5AK2, OR6C74, OR6P1, OR6V1, OR9G1, ORC1, ORC3, ORM1, OSBPL5, OTUD6B, OTUD7A, OXTR, P2RX2,
P4HB, PACSIN3, PADI3, PAFAH1B1, PAK3, PAK5, PALD1, PAN2, PANK4, PANX1, PANX2, PAOX, PAPLN, PAPSS2, PARP12, PARP14, PASK, PAX1, PBK, PBX1, PCCB, PCDH1, PCDH17, PCDHA1, PCDHA10,
PCDHA11, PCDHA2, PCDHA4, PCDHAC1, PCDHAC2, PCDHB10, PCDHB14, PCDHB2, PCDHB3, PCDHB6, PCDHB7, PCDHGA1, PCDHGA10, PCDHGA12, PCDHGA6, PCDHGA7, PCDHGA8, PCDHGB1, PCF11, PCGF6, PCIF1, PCLO, PCNX3, PCP4L1, PCSK2,
PCSK4, PCSK5, PDE11A, PDE2A, PDE4D, PDE7A, PDE8B, PDGFRA, PDHA2, PDK1, PDLIM3, PDZD7, PDZRN3, PEDS1-UBE2V1, PER2, PES1, PGAP3, PGM1, PHC1P1, PHETA1, PHF19, PHLDA2, PHLPP2, PHRF1, PHYKPL,
PI15, PI4K2A, PI4KA, PIBF1, PIEZO2, PIF1, PIGM, PIH1D2, PIK3CD, PIK3CG, PIK3R1, PIM1, PIP4K2A, PIP4P1, PIP4P2, PKD1, PKD1L1, PKN1, PKN3, PLA2G4F, PLAT, PLCB4, PLCE1, PLCG2, PLCH2,
PLCL1, PLCL2, PLD2, PLD3, PLEKHA4, PLEKHA5, PLEKHG3, PLK1, PLXNA4, PLXNB3, PMS2, PNKD, PNKP, PNMA5, PNPLA7, POC1B, PODN, POF1B, POFUT1, POGLUT3, POLE, POLM, POLR2B, POM121L4P, POTED,
POTEF, POU2AF1, POU4F3, PPAN, PPAN-P2RY11, PPHLN1, PPL, PPP1R12A, PPP1R15A, PPP1R26, PPP1R3B, PPP3CA, PPP3CC, PRADC1, PRAG1, PRDM1, PRDM16, PRDM2, PREP, PREX2, PRF1, PRIMPOL, PRKCG, PRKDC, PRLHR,
PRMT3, PRMT9, PROM2, PRPF6, PRPF8, PRR14, PRR23A, PRR23C, PRRG4, PRRT3, PRSS23, PRSS3, PRSS53, PSG1, PSMA8, PSMB11, PSMC4, PSMC5, PSPC1, PTCHD4, PTDSS1, PTF1A, PTGDR2, PTGER1, PTGER3,
PTGER4, PTH2R, PTPN14, PTPN6, PTPN9, PTPRG, PTPRM, PTPRZ1, PTTG2, PVRIG, PXDNL, PYCARD, PYGB, PYGL, PZP, RAB15, RAB18, RAB2B, RABGAP1, RAD50, RAD51D, RADIL, RAI2, RANBP9, RAP1GDS1,
RAPGEF2, RAPH1, RARA, RASAL3, RASD1, RASGRF1, RASGRP3, RAX, RB1, RBAK, RBFOX2, RBM12B, RBM15, RBM19, RBM39, RBMXL3, RBP4, RECK, RECQL, REG3A, RELN, RERE, RETREG3, RFLNA, RGL4,
RGPD4, RHBDD2, RHBDD3, RHBDF1, RHBG, RHOBTB2, RIC3, RIC8A, RIF1, RIMBP2, RIMS1, RIMS2, RIN1, RIPK2, RIPOR1, RLN1, RMDN2, RNF113B, RNF13, RNF141, RNF144A, RNF17, RNF213, RNF24, RNF31,
RNF4, ROBO1, ROBO3, RPA4, RPAP1, RPL22, RPL5, RPRD2, RPS11, RPS6KA1, RPS6KL1, RRAD, RRBP1, RRM2B, RRP7A, RSF1, RSPH6A, RTBDN, RTL1, RTL5, RTN4, RTTN, RUBCN, RUFY2, RUNX1T1,
RWDD2B, RXFP2, RXFP4, RYR1, RYR2, RYR3, S1PR3, SACK1H, SACS, SALL1, SALL2, SALL3, SALL4, SAMD4B, SAMHD1, SARDH, SAXO1, SAXO2, SCAPER, SCARA3, SCARA5, SCARF1, SCN10A, SCN1A, SCN2A,
SCN3A, SCN4A, SCN7A, SCUBE1, SCYL1, SDHA, SDK1, SDK2, SDR9C7, SDS, SEC23A, SEL1L2, SELENBP1, SEMA3E, SEMA3G, SEMA6D, SEMA7A, SENP7, SERPINA3, SERPINA4, SERPINB10, SERPINB9, SERPING1, SETBP1, SETD1A,
SETD3, SEZ6L, SEZ6L2, SFTPD, SGCG, SGCZ, SGF29, SGMS1, SGSM2, SH2D3C, SH2D4B, SH3BP2, SH3KBP1, SH3RF2, SH3TC2, SH3YL1, SHANK2, SHANK3, SHD, SHF, SHH, SHISA9, SHPK, SIAE, SIGLEC10,
SIGLEC12, SIGLEC7, SIM1, SIMC1, SIPA1L1, SIPA1L2, SIPA1L3, SIRPB2, SIRT1, SIX6, SKOR2, SLC11A2, SLC12A2, SLC12A7, SLC12A9, SLC13A3, SLC13A5, SLC16A13, SLC18A3, SLC19A3, SLC22A12, SLC22A4, SLC22A7, SLC25A48, SLC26A3,
SLC27A1, SLC28A3, SLC29A2, SLC2A12, SLC30A3, SLC34A1, SLC34A3, SLC38A2, SLC38A6, SLC38A9, SLC39A10, SLC39A14, SLC3A1, SLC45A1, SLC45A3, SLC46A2, SLC4A1, SLC4A3, SLC5A10, SLC5A3, SLC5A7, SLC6A18, SLC6A3, SLC6A6, SLC6A8,
SLC7A10, SLC7A2, SLC7A8, SLC7A9, SLC8A1, SLC8A3, SLC9A6, SLC9C1, SLCO1C1, SLCO6A1, SLIT3, SLITRK4, SLX4, SMAD2, SMARCA1, SMARCA4, SMC2, SMG1, SMG7, SMG9, SMOC1, SMOX, SMPD1, SMR3A, SMUG1,
SMYD1, SNRNP200, SNRNP35, SNRPA, SNTG2, SNX30, SNX4, SOHLH2, SON, SORBS2, SOWAHB, SOX2, SOX30, SP5, SPAG5, SPATA31A6, SPCS3, SPDYA, SPEG, SPG7, SPHK2, SPICE1, SPINT1, SPINT3, SPIRE2,
SPNS1, SPOCD1, SPRY4, SPTA1, SPTB, SPTBN1, SPTBN2, SPTY2D1, SRCAP, SRGAP2, SRPK2, SRRM2, SRRM4, SS18, SSC5D, SSH2, SSH3, SSR2, SSTR3, SSX7, ST3GAL2, ST6GAL1, ST6GALNAC1, STAG3, STAM,
STARD13, STARD8, STARD9, STC2, STK10, STK3, STMN2, STON2, STRN4, STX16, STYK1, SUN3, SUPT6H, SURF6, SUSD6, SV2C, SYK, SYNE1, SYNE2, SYNE3, SYNGR4, SYNM, SYT1, SYT12, SZT2,
TACC1, TACC2, TACC3, TAF4B, TAMALIN, TANC2, TARBP1, TARS2, TAS2R41, TAS2R42, TAS2R43, TAS2R46, TBC1D1, TBC1D30, TBC1D9, TBCCD1, TBCE, TBL1XR1, TCF20, TCF25, TCHH, TCN2, TDRD12, TDRD6, TDRD9,
TEAD1, TEC, TECPR1, TENM4, TENT4B, TENT5A, TET3, TF, TFCP2L1, TG, TGFB1I1, TGFBI, TGM1, TGM6, THADA, THAP12, THAP8, THBS2, THBS3, THOC2, THSD7A, THUMPD1, THYN1, TIAM2, TIMP4,
TJP1, TK2, TKTL1, TLR8, TLX1, TLX3, TMC1, TMC3, TMC5, TMC7, TMCC2, TMED7, TMEM121, TMEM130, TMEM132B, TMEM150B, TMEM151A, TMEM184C, TMEM185A, TMEM200A, TMEM38A, TMEM39A, TMEM60, TMEM63A, TMEM87B,
TMEM94, TMEM95, TMPO, TMPRSS2, TMPRSS9, TMTC2, TNC, TNFRSF10C, TNN, TNP2, TNS3, TNXB, TOM1, TOP1MT, TOP3B, TP53, TP53BP2, TPD52L1, TPM3, TPR, TRAF1, TRAF7, TRAM2, TRAP1, TRAPPC3L,
TRAPPC6A, TRAT1, TREM2, TRERF1, TREX1, TRHDE, TRIB1, TRIM15, TRIM27, TRIM35, TRIM64C, TRIM66, TRIM7, TRIML2, TRIO, TRIP11, TRIT1, TROAP, TRPC3, TRPC4, TRPM1, TRPM2, TRPM3, TRPM5, TRPV2,
TRRAP, TSHZ3, TSKS, TSPYL1, TTBK1, TTBK2, TTC7B, TTC8, TTF1, TTF2, TTLL11, TTLL5, TTN, TUBA3C, TUBB1, TUBB4B, TUBG2, TUBGCP2, TUT1, TXN2, UBA3, UBAC2, UBE2D3, UBE2O, UBE2V1,
UBE3B, UBIAD1, UBN1, UBR4, UBR5, UCP1, UFL1, UGT2B10, UMOD, UMODL1, UNC13C, UNC80, UNC93A, UNKL, UPF3B, URB2, UROC1, USF3, USH1G, USH2A, USP13, USP16, USP2, USP28, USP35,
USP6, USP6NL, USP9X, VAC14, VARS1, VAV1, VAV2, VCF2, VPS13B, VPS13C, VPS16, VPS72, VSTM2A, VSTM2B, VWA1, VWA2, VWA3A, VWA5B1, VWF, WASHC5, WBP11, WDFY2, WDFY3, WDR1, WDR24,
WDR3, WDR36, WDR44, WDR47, WDR7, WDR87, WDR90, WEE2, WFDC8, WNK1, WNK4, WNT3, WNT9A, WT1, WWC2, XAGE5, XPO1, XPO4, XYLT1, XYLT2, YBX2, YIPF2, YLPM1, YTHDC2, YTHDF1,
ZBED4, ZBTB16, ZBTB20, ZBTB4, ZBTB40, ZBTB7C, ZC3H6, ZCCHC12, ZCCHC24, ZDBF2, ZDHHC11, ZDHHC17, ZDHHC23, ZFC3H1, ZFHX2, ZFP28, ZFP36, ZFP37, ZFP64, ZFR, ZFYVE16, ZHX2, ZHX3, ZIC5, ZMIZ1,
ZMYM2, ZNF107, ZNF14, ZNF175, ZNF20, ZNF215, ZNF285, ZNF286A, ZNF292, ZNF296, ZNF300, ZNF319, ZNF329, ZNF331, ZNF365, ZNF395, ZNF407, ZNF408, ZNF45, ZNF462, ZNF471, ZNF473, ZNF48, ZNF507, ZNF516,
ZNF544, ZNF569, ZNF580, ZNF600, ZNF610, ZNF649, ZNF662, ZNF671, ZNF678, ZNF697, ZNF707, ZNF710, ZNF725P, ZNF736, ZNF749, ZNF771, ZNF775, ZNF776, ZNF785, ZNF792, ZNF80, ZNF808, ZNF827, ZNF83, ZNF831,
ZNF84, ZNF850, ZNRF3, ZP4, ZSCAN10, ZSCAN18, ZSCAN29, ZSCAN31, ZSCAN5B, ZSCAN5C
